channel activity (GO:0015267)
Caenorhabditis elegans, WormEnrichr library GO Molecular Function AutoRIF Predicted zscore

Set type: genes predicted for the term from their co-expression with genes already linked to it

Genes (200):
aat-5, abts-3, acy-2, aex-3, aexr-3, amt-3, apt-9, arcp-1, atln-2, bug-1, C03H5.6, C26D10.6, cab-1, cal-4, camt-1, ccb-1, cdka-1, ceh-18, cest-19, cha-1, che-12, ckr-2, clh-2, clip-1, cmk-1,
cpna-5, daf-37, daf-5, dgk-1, dgk-3, dgk-5, DH11.5, dlk-1, dmsr-1, dmsr-8, dop-1, dop-2, dop-5, dyn-1, eat-4, egl-10, egl-19, egl-2, egl-21, egl-8, exp-2, F10E7.9, F19C6.3, F20D6.8, F21D12.3,
F28E10.1, F32B5.7, F54G2.1, flp-1, flp-9, fmil-1, frm-3, frm-8, frpr-9, gar-1, gar-2, gbb-1, gbb-2, gfrl-1, glb-24, glb-25, glc-3, glr-5, gpa-7, gpcp-1, H01G02.3, H10E21.5, H11E01.3, hif-1, ida-1,
ilcr-1, inx-1, jip-1, jnk-1, jph-1, K05F1.6, kcc-2, kcnl-1, kcnl-3, kin-1, kin-2, kin-29, klp-4, kvs-3, lec-3, lev-10, lgc-39, lgc-50, lgc-56, lge-1, lim-9, lin-14, madd-4, marc-5, mec-1,
mfsd-6, mgl-2, mgl-3, mig-39, mpz-1, nca-2, ncs-2, ncx-4, nep-11, nep-21, nep-26, nhr-1, nlg-1, nlp-14, nlp-8, npr-16, npr-2, nrsn-1, nrx-1, nssp-70, olrn-1, pde-1, pde-3, pde-4, pdf-1,
pdfr-1, pghm-1, pitp-1, plc-1, pll-1, prhg-1, ptl-1, ptp-3, qui-1, rab-3, rbf-1, rgs-6, rhgf-1, rimb-1, rpy-1, sad-1, saeg-1, sbt-1, scd-2, seb-3, shk-1, shl-1, sipa-1, slo-1, slo-2,
snt-4, sol-1, srsy-2, sul-2, syd-1, T12A7.2, T13H5.1, T28D6.5, tag-180, tax-6, tbc-16, tbc-8, tmc-1, tom-1, tpa-1, trk-1, trp-2, twk-17, twk-2, tyra-3, ubc-17, unc-1, unc-10, unc-103, unc-104,
unc-13, unc-14, unc-18, unc-2, unc-25, unc-31, unc-36, unc-41, unc-43, unc-49, unc-58, unc-64, unc-7, unc-73, unc-77, unc-79, unc-80, unc-9, VM106R.1, W05F2.7, W05H12.1, xbx-5, Y54G2A.26, ZC581.9, ZK265.7
